Mast cell, Heart
Mus musculus, CellMarker 2.0

Cell Ontology: CL:0000097
Papers: Single-Cell Sequencing of Mouse Heart Immune Infiltrate in Pressure Overload-Driven Heart Failure Reveals Extent of Immune Activation. Circulation 2019 (PMID 31661975)
Tissue: Heart
Condition: normal

Marker genes (1):
- Mcpt8 (mast cell protease 8): experiment (PMID 31661975)
